Kinase: CAMK1 (calcium/calmodulin dependent protein kinase I)
Species: Homo sapiens
Database: KEA3, PhosphoSitePlus 2021 library
Content: substrates from PhosphoSitePlus

Substrates (10):
GCM1, RPS19, CAMK2A, CDKN1B, PPME1, LIPE, EIF4G3, HDAC5, HDAC9, MYL9
